# optic nerve glioma

Organism: Drosophila melanogaster
Source: Alliance of Genome Resources disease annotations
Evidence codes: IEA electronic annotation

Glial cell derived tumors arising from the optic nerve, usually presenting in childhood.

Associated genes (1):
- Nf1 (Neurofibromin 1): implicated via orthology, IEA based on NF1 (Hsa)

Identifier: DOID:4992
Synonyms: glioma of the optic nerve; Optic Glioma; optic gliomas; optic nerve gliomas
Parent terms: is a brain glioma; is a optic nerve neoplasm
